NIF3L1 (Homo sapiens): relations recorded in MSigDB transcription factor motif sets

NIF3L1 has its expression controlled by ELK1; GABPA; GABPB2; SP1.